Organism: Homo sapiens
Source: Harmonizome dataset GO Biological Process Annotations 2015
Set type: biological process

Genes (739):
ATP5F1B, KCND2, KCNN2, SLC4A7, PKD1L3, SLC1A4, RYR1, CHRNA10, ATP1A1, TMEM63C, KCNK2, ATP10A, ATP6V1G2, KCNJ11, MCOLN1, RYR2, SLC26A3, CLIC1, PEX3, NALCN, ATP6V0B, UQCR11, TPCN2, GRIN3A, FXYD2,
GABRD, SLC26A10P, COX7A2L, SCN3B, RHAG, KCNQ1, SGK2, SLC11A1, KCNAB1, PKD2L1, CATSPER1, KCNK10, SLC7A1, SFXN1, TRPM4, P2RX6, HVCN1, KCNJ12, ATP10D, ATP11B, ATP12A, KCNMB1, MIP, CNGA2, SLC12A7,
SLC9B2, SLC66A1, KCNAB2, SCN2B, ATP5F1E, KCNK3, SURF1, CHRNA9, FXYD5, ANO6, SFXN5, SLC9A2, UQCR10, SLC9C2, CALHM1, PDE2A, CACNG7, MCOLN2, SLC9A7, SLC35B1, CLCN3, SLC16A12, SLC38A4, SLC38A10, SVOP,
ATP4A, KCNH6, BSND, HTR3A, SLC22A4, TMEM37, GJA1, SLC1A1, CFTR, SLC24A2, ATP5MC1, SLC24A1, KCNK7, GABRA6, LRRC8A, CATSPER3, ATP1B3, CCS, SLC22A16, PRKAA2, IL1RAPL1, SLC39A12, TRPM8, TRPC7, MT-CO1,
SLC26A1, CLCN5, SCN9A, SLC1A2, ATP5MG, CNGA1, KCNAB3, UNC80, FXYD4, PLP2, CACNA2D4, UNC79, ATP5MC3, CATSPER4, MT-ATP8, CPT1A, AQP2, COX6B2, RPS27A, SLC6A9, NMUR2, SLC13A5, AQP4, SCN4A, P2RY12,
SLC17A1, ATP6AP1L, FKBP1A, OPRM1, KCNE1, GLRA4, ATP5F1D, HTR3D, ABCC9, RHCE, SLC25A25, SLC16A3, SLC22A1, ATP6V0C, AQP10, KCNJ8, SLC38A3, KCNH3, ATP1A4, ATP6V1H, SLC25A17, SLC13A4, SLC26A7, P2RX4, OSTM1,
GABRR3, CACNB4, RASA3, COX7A2, ACACB, SLC36A3, KCNG3, TRPM1, SLC22A2, CLCNKB, KCNE3, ATP5F1C, GPM6A, COX6A1, TMEM38A, KCNV1, SLC25A37, TRPC4AP, ATP2A1, KCNC1, ASIC4, SLC1A7, SCN5A, VPS9D1, RHD,
KCNJ4, COX6C, CNGB1, AQP9, CACNB1, GABRE, GRM7, CACNA2D2, SLC30A8, BAX, ZP3, ANXA6, KCNK6, SCN4B, SLC34A3, KCNH8, ASIC1, SLC36A4, KCNC2, BEST3, JPH3, SLC26A8, TRPM6, ANO1, COX5A,
GABRR1, TRPC1, CLIC4, ASIC3, KCNJ14, SLC30A3, CACNA1E, CACNB2, SLC38A9, COX7C, ATP6AP1, CHRNE, CACNG8, AQP6, SLC26A5, TPTE, CASQ1, SLC1A6, PKD2L2, SLC9A6, CLCA4, SLC41A3, COX7A1, CACNA1F, TCIRG1,
CLCN6, SLC8A3, GRIK4, SLC36A2, CHRNA1, SLC30A9, MT-CO2, GABRA3, GRIN2C, SLC43A1, ANO7, TRPM3, SLC22A6, SLC17A4, GRIA3, CACNG3, TSC22D3, GLRA1, SFXN3, PKDREJ, GABRB2, PRKAB2, SCN11A, CNGB3, SLC13A1,
ATP1B2, TTYH2, MT-CO3, MTMR6, GRIK1, ITPR3, P2RX7, KCNH2, ITPR1, MICU1, HCN3, ATP6V1B2, KCNK18, RHCG, FKBP1B, SLC6A3, PIEZO2, CYB5A, SLC1A5, SCARA5, CHRNG, SLC12A1, MT-CYB, SLC41A2, CACFD1,
SLC6A14, KCNC3, AQP8, KCNB2, GRIN3B, SLC30A1, ORAI1, KCNJ6, SLC43A2, GAR1, STIM2, ATP6V1G3, P2RX1, SCN8A, SLC26A2, SLC22A7, ITGAV, ATP2B4, SLC38A6, SLC7A9, SLC38A5, ATP5PB, PKD1L1, SCN7A, SLC7A7,
GRIA2, SCN1A, SLC16A4, SLC25A26, SLC9B1, NEDD4L, SLC22A3, CACNA1C, CACNA2D1, KCNE2, SCNN1B, COX8C, CALHM6, SFXN4, SLC9A1, SLC4A3, SLC41A1, SLC8B1, SLC16A6, KCNA10, KCNT2, SLC35B4, CLIC6, CLCA2, GRIN2B,
KCNA2, CALHM5, CALHM2, ATP2C1, SLC8A2, KCNH7, SLC34A2, TMC2, PSEN1, WWP1, TMC1, UQCRC1, CACNA1H, TMEM38B, KCNA6, GRID1, SLC11A2, ATP6V0E1, KCNH5, SLC32A1, ATP2A2, SLC12A4, SCNN1D, SLC8A1, SLC4A10,
SLC9D1, ABCB11, SLC38A1, CD36, CHRFAM7A, GAS6, KCNA5, SLC6A20, BAK1, CLCN4, CACNG4, KCNQ3, SLC26A9, SLC9A9, COX4I2, SLC24A4, GRIK5, KCNA4, ATP7A, KCNK15, TRPC3, SLC16A5, REST, UBC, ATP6V0E2,
CCT8L2, LASP1, SLC40A1, FXYD3, PKD2, SLC16A2, TRPV3, SLC7A2, TRPV5, SLC25A22, KCNJ3, TPCN1, KCNS2, ATP6V1E2, SLC16A11, GABRR2, KCNH4, KCNG1, MCOLN3, COX15, CACNA1S, ACACA, NCS1, SLC25A42, APOL1,
GRIN2D, ATP2B3, SLC6A8, SLC18A3, GABRG3, SCNN1G, ATP6V1E1, KCNA7, KCNJ13, HPN, TRAPPC10, TRPC5, HTR3E, ATP6V1G1, AQP5, ASIC5, SLC4A9, KCNK13, TRDN, ANO8, P2RX3, CNGA4, COX7B, KCNE5, TRPA1,
UBB, SFXN2, SLC47A1, SCNN1A, SLC4A2, S100A6, TRPV6, SLC26A11, KCNG4, SLC4A1, CACNA1D, SLC25A15, SLC39A13, SLC17A6, ATP6V1A, GABRQ, ATP11C, SLC3A2, SLC38A8, UQCRQ, SLC9A3, CACNB3, AQP1, ATP6V1C1, SLC30A7,
ATP6V1F, CACNA1I, ATP5F1A, ATP6V1B1, SLC4A11, KCND1, GRIA1, MS4A12, PRKAG2, GRIN2A, SLC22A9, LOXHD1, KCNC4, SLC36A1, SLC38A2, CACNA1B, TPTE2, COX6A2, ANO4, ATP2C2, ATP1B1, JPH2, ANO5, SLC39A3, SLC17A8,
SLC16A13, SLC12A6, SLC7A13, SLC16A1, SLC22A8, SLC16A7, ATP4B, CACNG6, FXYD1, ATP5ME, SLC30A6, SLC12A3, TTYH1, ASIC2, YWHAE, KCNIP3, SLC26A4, KCNN4, RHBG, SLC7A11, ATP5PF, AQP3, CHRNB1, CLCC1, SLC6A15,
SLC4A8, KCNG2, SLC17A7, GABRG1, ATP6V0A1, SLC7A6, RAF1, SLC15A4, KCNJ10, SLC25A20, GRIK3, SLC27A5, SLC35B2, SLC7A10, SGK1, KCNK1, KCNJ15, KCNJ5, CACNG2, KCNMB3, SLC38A11, SCN3A, SLC16A8, SLC9C1, KCNK9,
SLC24A5, COX7B2, CHRNA3, UBA52, KCNK4, GLRB, SLC7A5, SLC35A2, P2RX5, SLC30A2, CHRNB2, TRPV4, MCU, CPT2, CHRNB3, KCNQ2, ATP8A1, SLC25A12, CLIC2, EMB, KCNS3, GABRA1, KCNQ5, BEST4, GRIN1,
SLC24A3, ADAMTS8, CNGA3, SLC39A8, ZACN, KCNMB2, SLC23A1, SLC20A1, CHRNA6, SLC39A2, SHROOM2, CHRNA2, TRPV2, TRPM5, GJD3, ANO2, CHRND, SLC7A4, ANO10, KCNIP4, P2RX2, KCNA3, KCNMA1, SLC25A3, COX6B1,
SMDT1, TRPM7, SLC39A14, KCNT1, SLC30A5, SLC17A2, KCNU1, RYR3, UQCRH, CACNG5, KCNJ16, KCNA1, PIEZO1, KCND3, CLCN2, CACNG1, GRIK2, CLCN7, SLC35A3, SLC38A7, TRPM2, DMAC2L, ATP6V0D1, GABRA4, SLC4A5,
ATP6V1C2, TRPC6, COX4I1, SLC20A2, GRIA4, PDZD11, GABRB1, ATP2B1, AQP7, KCNK16, KCNN1, SCN2A, KCNJ1, FXYD7, ATP2A3, SLC31A1, SLC16A10, HTR3B, SLC34A1, CHRNA4, TRPV1, TTYH3, ATP6V0D2, CLIC3, AOC3,
SLC7A14, SLC17A3, GABRP, COA6, ATP5MC2, ATP8B2, GLRA3, CACNA1G, KCNIP2, TMEM266, KCNF1, SLC7A8, BEST1, SLC12A9, GJC1, ATP5PD, KCNIP1, SLC9A5, MT-ATP6, ATP5MGL, SLC26A6, KCNN3, SLC5A5, CLCN1, HCN4,
PANX1, BEST2, ATP1A2, ITPR2, KCNK17, SLC30A4, SCN1B, SCN10A, ANKH, SLC31A2, ATP6V0A2, CALHM4, MPC2, KCNJ9, SLC22A11, CLCNKA, SLC39A4, KCNK5, ATP5PO, SLC9A4, SLC3A1, ATP8B1, COXFA4, HCN1, GLRA2,
ABCA1, SLC16A14, SLC7A3, SLC22A5, CLCA1, CATSPER2, SLC4A4, MPC1, ANO3, SLC25A13, SLC6A18, KCNJ2, COX11, GABRA5, HCN2, CALHM3, ATOX1, CHRNB4, COX8A, ATP7B, ATP6V0A4, CHRNA5, GABRB3, CACNA2D3, SLC12A5,
NNT, SLC30A10, ATP1A3, PKD1, KCNB1, ABCC8, AOC1, KCNS1, SLC1A3, CUL5, CPT1B, PCYOX1, COX10, KCNV2, GRID2, KCNE4, SLC39A1, ARHGEF9, KCNK12, COX5B, KCNMB4, ANO9, KCNH1, SLC12A2, CACNA1A,
ATP5MF, CLIC5, SLC39A6, STOML2, HTR3C, KCNQ4, GABRG2, ATP2B2, SLC16A9, CASQ2, TRPC4, GABRA2, SLC9A8, UQCRFS1

Set: ion transmembrane transport
A process in which an ion is transported from one side of a membrane to the other by means of some agent such as a transporter or pore. (Gene Ontology, GO_0034220)
Link: http://amigo.geneontology.org/amigo/term/GO:0034220
